Relations of Homo sapiens SGCD in MSigDB transcription factor motif sets, through Pathway Commons

SGCD has its expression controlled by ETS2; LEF1; MAX; MEF2A; MYC; PAX4; SMAD1; TCF4.